# Cleft lip/palate ORPHA:199306

Organism: Homo sapiens
Source: Enrichr library Orphanet Augmented 2021
Set type: genes associated with a disease
Resource: http://www.orphadata.org/

Genes (109):
ADGRF4, ADGRG6, AJUBA, ALDH1A3, AMOTL2, ANO1, ARHGAP29, ARHGEF16, BAIAP2L1, BCAM, BMP4, C11orf52, C6orf132, CARD10, CBLC, CDH1, CDH3, CGN, CLDN1, CLDN4, CTNND1, DAB2IP, DLG1, DLG5, DLX4,
DMKN, DSG2, DSP, EGFR, EMP2, EPB41L4B, EPCAM, EPHA2, EPN3, ERBB2, ESRP1, ESRP2, FAT1, FERMT1, FHIP1A, FLNB, GJB3, GNG12, GPR87, GRB7, GRHL2, GRHL3, IRF6, ITGB4, ITGB6,
KIAA1217, KRT15, KRT19, KRT8, KRT80, LAD1, LAMA3, LAMA5, LAMC2, LRIG3, LRRC1, MAL2, MET, MSX1, MYO1B, MYO5B, MYO6, NCKAP1, NECTIN1, NHSL3, NR2F2, NTF4, OVOL2, PARD3, PAWR,
PERP, PKP3, PPIC, PPL, PPP1R13L, PTPN21, PTPN3, PTPRF, PTPRU, RHOD, RIPK4, S100A14, S100A16, SACK1B, SDC1, SEMA3F, SFN, SH3D19, SHROOM3, SLC44A3, SOWAHB, SOX9, SP6, TANC1, TEAD1,
TEAD3, THSD4, TJP1, TMEM54, TOM1L1, TP63, TRIM29, WWC1, YAP1
